Organism: Homo sapiens
Source: CellMarker 2.0
Tissue: Pancreas
Condition: normal

Marker genes (1):
- NCAM1 (neural cell adhesion molecule 1): reported as CD56; experiment (PMID 34702715)

Cell type: Natural killer T(NKT) cell, Pancreas
Papers: Single-cell sequencing unveils distinct immune microenvironments with CCR6-CCL20 crosstalk in human chronic pancreatitis. Gut 2021 (PMID 34702715)
